Transcription factor: EN1 (engrailed homeobox 1)
Species: Homo sapiens
Database: ChEA3, GTEx co-expression library
Content: the 300 genes whose expression follows the factor's most closely across GTEx samples

Co-expressed genes (300):
LINC01956, HOXC9, HOXC10, HOXC-AS1, HOXC8, HOXC-AS2, HOXC-AS3, PREP, HOXC11, RAD23B, XG, LMO1, IDE, TMEM11, LINC02541, FBXO28, AP4E1, ZW10, EXOC4, ABRAXAS2, C15orf61, FHIP1A, RFX7, HOXC6, CYB5R1,
CGB7, HOXC13-AS, EXOSC7, RORA, AKT1S1, HOXA7, CUL4A, NHLRC1, PTPN14, MGME1, PAX3, PSMD3, CENPP, HOXA9, PPP2R3A, NAA50, TRIM7, ZBTB43, TMEM45A, FEM1A, MID2, RPUSD4, SIX1, PROKR1, CTDNEP1,
LBX1, NUDT19, INKA1, FANCE, DENND2C, TMOD4, SERPINB7, TRIAP1, DMKN, GUF1, AIMP2, SERPINA12, NLRP10, HOXC12, CACNG6, JSRP1, TBX15, TSR1, MYOZ1, TMEM203, POP7, BRF2, PSMD7, ALKBH3, DUSP29,
LINC02017, KCNA7, CASZ1, CSNK2A1, KRT10, KEAP1, ANKRD23, TBX1, EEF2K, RAPSN, ZNF16, GEMIN5, NLN, CA6, DEGS1, SIX4, OPTN, TRIM72, MYO18A, STAC3, LGALSL, KTN1-AS1, PYGM, ADGRF2P, LNPK,
ZNF416, THEM5, TNNI2, SAMM50, FHL3, MYL1, UTP15, POPDC3, UBAC1, CASQ1, NTF4, LY6G6C, DSG1, BPIFC, CACNA1S, EEA1, ZNF703, KRT80, SNX21, CCDC43, ASB12, DUSP13B, PSMC2, CUTC, DSC1,
ALOXE3, CUL5, PSMD11, HIF1AN, DLX3, IDI2, KPNA3, CDNF, LINC01372, OGFOD1, POU2F3, MAFA, RNF227, ANKRD35, HYAL4, ALKBH8, UBAC2, TLCD3A, ART1, ETV3, CACNG1, RAD23A, TNNT1, COA7, MYOT,
ABCF1, ACVR2A, MYL11, CASP14, HS3ST6, WFDC5, DYNC1LI1, TNNC2, NEDD4, AMPD1, ACER1, KLK5, RYR1, KRTDAP, MRPL14, KRT1, PCYT1A, CLIP1, ALOX12B, LGALS7, ACAD9, ZNF770, TRIM35, ENO3, BLMH,
CKM, UBE2G1, PHKG1, OSBPL6, TMEM38A, GJB4, CLEC2A, KPLCE, KLC3, ABCA12, L2HGDH, UTP11, EGFR, PRECSIT, LORICRIN, YIPF7, LRRC47, VTA1, TNNI1, CAPN3, KCNK7, NMNAT3, MYBPC2, CTNNBIP1, AADACL2,
TIMM29, SYPL2, PRKAG3, MYH14, SMAD1, PITX3, SCN4A, TP63, GATA3, TPM3, KLHL41, TINCR, CDSN, TRDN, GTF2F2, IQCH-AS1, TGM5, TNNT3, ANKRD39, YTHDF2, IFFO2, NKPD1, IGFL3, MED6, LINC02247,
POF1B, EFNA3, UEVLD, LIPM, PSAPL1, PROB1, PLA2G4E, TACC2, CALML5, ZNF777, ADSL, SBSN, TOM1, CDKAL1, PARG, SDR9C7, PLA2G4F, KPRP, MAPK12, PKP1, PTCD2, EIF3A, BCL2L13, PRKAG1, PPP1R14C,
C6orf15, ASPRV1, PRSS56, RRP15, CLCN1, SMTNL1, NIPAL4, JPH1, MYADML2, TUFT1, BTF3L4, ATP2A1, MYLK2, LINC00640, MYBPC1, CAV3, ATP1B4, FOXN1, HJV, PITPNA-AS1, MIOS, SMTNL2, KLHL27, FLG, GSDMA,
SOX9-AS1, KRT77, ACTA1, KLHL40, PSMB5, RTN2, COL17A1, ALG1L1P, SRP68, SUFU, GTF3C4, RDH12, GPR157, BICD2, MRPL9, KLHL33, RAET1E-AS1, KAT14, PNLIPRP3, DNAJB6, KANSL2, CHRNA10, LCE2B, WWP1, MRM3
